PD228834
Homo sapiens, Probes & Drugs

Targets (12):
- ALDH1A1 (aldehyde dehydrogenase 1 family member A1): biochemical pActivity 5.55
- AMPC: biochemical pActivity 6.2
- CASP1 (caspase 1): biochemical pActivity 5.1
- CASP7 (caspase 7): biochemical pActivity 5.2
- GAA (alpha glucosidase): biochemical pActivity 4.47
- GLA (galactosidase alpha): biochemical pActivity 4.4
- HPGD (15-hydroxyprostaglandin dehydrogenase): biochemical pActivity 5.65
- HSD17B10 (hydroxysteroid 17-beta dehydrogenase 10): biochemical pActivity 4.8
- IMPA1 (inositol monophosphatase 1): biochemical pActivity 4.7
- KDM4E (lysine demethylase 4E): biochemical pActivity 5.15
- M1AAP: biochemical pActivity 4.37
- POLB (DNA polymerase beta): biochemical pActivity 6.25
